Organism: Homo sapiens
Source: ChEA3, ARCHS4 co-expression library
Content: the 300 genes whose expression follows the factor's most closely across public RNA-seq samples

Co-expressed genes (300):
BIRC6, SMG1, MDN1, RIF1, MACF1, PRKDC, ALMS1, NUP155, SMG1P1, ZBTB37, RPAP2, PLCG2, KMT2C, USP34, BRWD1, UBR5, CEP192, NUFIP2, BPTF, NF1, TPR, NSD1, MDM4, SFT2D2, TNRC6B,
SMG1P3, RNF169, RANBP2, TAOK1, KIAA1328, TIGD1, CFL1, MIPOL1, INTU, HUWE1, HERC1, ICE1, FRK, ZNF562, KAT6A, FGF8, CPEB1, RBM15, RAB1B, KAT7, DICER1, TOR1AIP2, TRPM7, WDFY3, VPS13A,
MYO9A, UBR4, MED13, QSER1, MTND4P34, LRBA, BLTP1, ATP6V0C, CAPZB, ZNF121, VPS13B, PRR14L, DDX6, VPS13D, UBN2, ATM, ARID1B, SLC60A2P1, ASH1L, PUS7L, RAB11B, SHPRH, ANAPC1, ZNF638, NUCB1,
PCM1, VPS13C, GNB2, NIPBL, NRSN1, VDAC1P8, SLC44A1, OAZ1, FSIP2, ZNF37A, ARHGEF10, POLA1, DMXL1, RAB5C, ARF5, PIK3C2A, KMT2A, SYNE2, CHML, TASOR, ASTN2, HELZ, BLOC1S6, EIF4B, NAPA,
MTRNR2L1, RBM28, ATP9B, ANKRD36, AVL9, SACS, SDF4, ANK3, LCOR, ASB3, GPX4, PHC3, HECTD1, USP49, PIAS2, EXOSC6, REV3L, PANK3, USP24, SACK1A, CPSF2, TASOR2, HERC2, MMS22L, MLF2,
AGO3, NEDD4, PTAR1, SMAD2, BDP1, CNOT1, BCLAF1, ZFX, ZDBF2, TMED9, SPATA17, ANKRD17, B4GALNT2, WDPCP, PFN1, RALGAPA1, UTRN, TNPO1, NFAT5, FUBP1, GRINA, WDR74, ADAM32, HELLS, AP2S1,
AHCTF1, ZYX, TNKS, SETX, COPE, ARID2, RBM12B, HNRNPU, MYCBP2, RREB1, CDK12, MED13L, AFG2A, SBNO1, USP9X, CHMP1A, MCM8, CLN5, HEATR1, ZNF460, MPV17L, UGGT1, PCNX1, NR2C2, TAF1,
TTC17, FRYL, DNAJC10, ARF1, URB1, ZNF445, ZNF483, ASCC3, RHOC, ATP6AP1, NOL9, POLR1A, TRIP12, MORC4, LARS1, PDS5A, CTDNEP1, AP2M1, XRCC2, XPO1, RIMBP3C, WBP2, KANSL1, MTRNR2L6, EDF1,
CDC42BPA, HOOK3, ZNF587, TAF1D, SCAF8, MPHOSPH9, KDM5A, LNPEP, TCF20, BRCA2, AQR, ZNF207, RAC1, ASPM, DST, ACACA, ADAMTSL3, H2BC5, SENP5, RRAS, ADNP, ARHGEF12, SULT1B1, SHISA5, CHD1,
ZNF518A, PRDX5, GPATCH2L, ZNF451, PPP6R3, TICRR, ATXN3, GUK1, TULP4, POLQ, CCNT1, H4C2, PPP4C, ZNF354B, DDHD1, CCDC14, ODF2L, AURKAIP1, ZNF609, DRAP1, CHD9, CBX5, CORO1B, ZNF37BP, H2AC8,
ERBIN, KNTC1, ARHGAP5, EEF1A1P31, RALY, RLIM, SERF2, TAGLN2, ATG2B, DNMT3A, CCDC144A, SLF2, ARFGEF1, LRP6, TSPO, ZC3H11A, FLOT1, MYDGF, MSH6, RTL8C, COX4I1, LMF2, HELB, FAM228B, ZNF891,
AKAP9, MKLN1, BOD1L1, ARHGEF26, CAPNS1, ZBTB10, FKBP1A, NABP1, NUP205, BRWD3, KANSL1L, LRRC37A4P, ZNF493, CKAP5, PEAK1, PDE4D, PLLP, NUP153, GAN, ELK4, PDLIM7, FER, N4BP2L2, USP8, MTRNR2L8

Transcription factor: MGA (MAX dimerization protein MGA)
